central artery
Danio rerio, ZFIN single-gene phenotypes, by affected structure or process

Artery that irrigates the forebrain and midbrain.

Identifier: ZFA:0005020
Synonyms: CtA
Parent terms: is a anatomical entity; is a artery; part of brain vasculature
Child terms with annotated genes: cerebellar central artery (8); anterior mesencephalic central artery (1); middle mesencephalic central artery (2); posterior mesencephalic central artery (2)
Aspect: zebrafish anatomy

Genes whose perturbation gives this phenotype (38):
- pald1b (phosphatase domain containing paladin 1b): (decreased branchiness) s843Tg + MO1-pald1b ZDB-PUB-120223-2
- adgra2 (adhesion G protein-coupled receptor A2): (Wnt-Frizzled-LRP5/6 complex decreased functionality) s843Tg/s843Tg + MO1-adgra2 ZDB-PUB-220602-17; (Wnt receptor activity decreased efficacy) s843Tg/s843Tg + MO1-adgra2 ZDB-PUB-220602-17; (absent) adgra2<s984/s984>; s843Tg ZDB-PUB-150609-10; 14 more
- tnnt2a (troponin T type 2a (cardiac)): (physical object quality) WT + MO1-tnnt2a ZDB-PUB-110426-10; (decreased diameter) y1Tg + MO1-tnnt2a ZDB-PUB-110426-11; (angiogenic sprout increased amount) s843Tg + MO1-tnnt2a ZDB-PUB-190910-1
- dyrk1aa (dual-specificity tyrosine-(Y)-phosphorylation regulated kinase 1A, a): (decreased length) dyrk1aa<krb1/krb1>; la116Tg ZDB-PUB-190507-7; (morphology) dyrk1aa<krb1/krb1>; la116Tg ZDB-PUB-190507-7; (decreased branchiness) dyrk1aa<krb1/krb1>; la116Tg ZDB-PUB-190507-7; 4 more
- tspan5b (tetraspanin 5b): (decreased branchiness) s843Tg + MO1-tspan5b ZDB-PUB-120223-2
- f2r (coagulation factor II thrombin receptor): (hemorrhagic) s843Tg; sd2Tg + MO1-f2r ZDB-PUB-120807-40
- tnfrsf21 (tumor necrosis factor receptor superfamily, member 21): (malformed) s843Tg + MO1-tnfrsf21 ZDB-PUB-120223-2; (decreased branchiness) s843Tg + MO1-tnfrsf21 ZDB-PUB-120223-2
- krit1 (KRIT1 ankyrin repeat containing): (angiogenic sprout increased amount) krit1<ty219c/ty219c>; s843Tg ZDB-PUB-190910-1
- cxcr4a (C-X-C motif chemokine receptor 4a): (physical object quality) cxcr4a<um21/um21> ZDB-PUB-110426-10
- kmt2d (lysine methyltransferase 2D): (misrouted) kmt2d<zy59/zy59>; la116Tg ZDB-PUB-190904-3
- cds2 (CDP-diacylglycerol synthase (phosphatidate cytidylyltransferase) 2): (decreased length) cds2<y54/y54>; y1Tg ZDB-PUB-120601-4; (decreased amount) y1Tg + MO2-cds2 ZDB-PUB-200307-18; (decreased amount) cds2<y54/y54>; y1Tg ZDB-PUB-200307-18
- cxcl12b (C-X-C motif chemokine ligand 12b): (physical object quality) cxcl12b<mu100/mu100> ZDB-PUB-110426-10; (physical object quality) cxcl12b<mu100>; s843Tg ZDB-PUB-110426-10
- eif4e2 (eukaryotic translation initiation factor 4E family member 2): (decreased length) s843Tg + MO1-eif4e2 ZDB-PUB-190416-1; (angiogenesis decreased occurrence) s843Tg + MO1-eif4e2 ZDB-PUB-190416-1; (decreased branchiness) s843Tg + MO1-eif4e2 ZDB-PUB-190416-1
- cdh5 (cadherin 5): (blood vessel lumenization decreased process quality) cdh5<ubs8/ubs8>; mu240Tg ZDB-PUB-181219-1
- pdgfba (platelet derived growth factor subunit Ba): (lacks parts or has fewer parts of type pericyte) pdgfba<bns139/bns139>; ncv22Tg; pd27Tg ZDB-PUB-210728-39
- tars1 (threonyl-tRNA synthetase 1): (decreased length) s843Tg + MO3-tars1 ZDB-PUB-190416-1; (angiogenesis decreased occurrence) s843Tg + MO3-tars1 ZDB-PUB-190416-1; (decreased branchiness) s843Tg + MO3-tars1 ZDB-PUB-190416-1
- reck (reversion-inducing-cysteine-rich protein with kazal motifs): (vasculature development decreased process quality) reck<y72/y72>; s896Tg; y1Tg ZDB-PUB-151216-18; (canonical Wnt signaling pathway decreased process quality) reck<y72/y72>; ia4Tg; s896Tg ZDB-PUB-151216-18; (absent) s843Tg + MO1-reck ZDB-PUB-150609-10; 1 more
- ikbkb (inhibitor of nuclear factor kappa B kinase subunit beta): (angiogenic sprout decreased branchiness) ikbkb<sq302/sq302>; sd2Tg; y1Tg ZDB-PUB-170817-11; (hemorrhagic) ikbkb<sq302/sq302>; sd2Tg; y1Tg ZDB-PUB-170817-11; (angiogenic sprout decreased amount) ikbkb<sq302/sq302>; sd2Tg; y1Tg ZDB-PUB-170817-11; 1 more
- acvrl1 (activin A receptor like type 1): (atretic) WT + MO1-acvrl1 + MO2-acvrl1 ZDB-PUB-020820-13; (atretic) acvrl1<y6/y6>; y1Tg ZDB-PUB-020820-13; (atretic) acvrl1<y6/y6> (AB) ZDB-PUB-020820-13
- kdrl (kinase insert domain receptor like): (decreased amount) kdrl<uw112/uw112>; sj1Tg; sj3Tg ZDB-PUB-221213-2
- adcyap1r1a (ADCYAP receptor type Ia): (decreased branchiness) s843Tg + MO3-adcyap1r1a ZDB-PUB-120223-2
- gbf1 (golgi brefeldin A resistant guanine nucleotide exchange factor 1): (malformed) gbf1<tsu3994/tsu3994>; y1Tg ZDB-PUB-161224-23
- itgb1b (integrin subunit beta 1b): (absent) itgb1b<mi371/mi371>; y1Tg ZDB-PUB-180829-4
- f3a (coagulation factor III, tissue factor a): (morphology) y171Tg + MO1-f3a ZDB-PUB-220408-2
- hars (histidyl-tRNA synthetase): (increased branchiness) hars<cq34/cq34>; s843Tg ZDB-PUB-180511-5
- arhgef7b (Rho guanine nucleotide exchange factor 7b): (morphology) arhgef7b<m292/m292> ZDB-PUB-120727-28; (structure) arhgef7b<f40a/f40a>; s843Tg ZDB-PUB-170206-16; (structure) arhgef7b<f40a/f40a>; s843Tg; sd2Tg ZDB-PUB-170206-16; 4 more
- git1 (GIT ArfGAP 1): (decreased length) la116Tg + MO2-git1 ZDB-PUB-120727-28; (morphology) la116Tg + MO2-git1 ZDB-PUB-120727-28; (irregular spatial pattern) la116Tg + MO2-git1 ZDB-PUB-120727-28
- vps28 (VPS28 subunit of ESCRT-I): (spatial pattern) vps28<zf3789/zf3789>; s843Tg/s843Tg; sd2Tg/sd2Tg ZDB-PUB-220326-8; (vasculature development decreased process quality) vps28<zf3789/zf3789>; s843Tg/s843Tg; sd2Tg/sd2Tg ZDB-PUB-220326-8; (vascular endothelial growth factor signaling pathway decreased efficacy) vps28<zf3789/zf3789>; s843Tg/s843Tg ZDB-PUB-220326-8
- vegfaa (vascular endothelial growth factor Aa): (decreased amount) vegfaa<mu128/mu128>; s843Tg ZDB-PUB-220327-9; (angiogenic sprout increased amount) vegfaa<bns301/bns301> ZDB-PUB-190405-15; (angiogenic sprout increased amount) vegfaa<bns242/bns242> ZDB-PUB-190405-15
- nkx3-1 (NK3 homeobox 1): (decreased diameter) nkx3-1<ca116/ca116> ZDB-PUB-240430-3
- sulf1 (sulfatase 1): (blood vessel lumenization disrupted) s844Tg; sd2Tg + MO3-sulf1 ZDB-PUB-130904-17; (immature) s844Tg; sd2Tg + MO3-sulf1 ZDB-PUB-130904-17
- scg2b (secretogranin II b): (vascular endothelial cell proliferation decreased occurrence) scg2b<ihb603/ihb603>; s843Tg (AB) ZDB-PUB-180515-9; (blood vessel endothelial cell migration decreased rate) scg2b<ihb603/ihb603>; s843Tg (AB) ZDB-PUB-180515-9; (blood vessel morphogenesis decreased occurrence) scg2b<ihb603/ihb603>; s843Tg (AB) ZDB-PUB-180515-9; 4 more
- grik5 (glutamate ionotropic receptor kainate type subunit 5): (hypoplastic) la116Tg + MO1-grik5 ZDB-PUB-190305-2
- tnfrsf19 (tumor necrosis factor receptor superfamily, member 19): (decreased branchiness) s843Tg + MO2-tnfrsf19 ZDB-PUB-120223-2
- hmga2 (high mobility group AT-hook 2): (decreased branchiness) y1Tg + MO1-hmga2 ZDB-PUB-210922-35; (decreased branchiness) y1Tg + MO4-hmga2 ZDB-PUB-210922-35; (sprouting angiogenesis disrupted) y1Tg + MO1-hmga2 ZDB-PUB-210922-35; 3 more
- nme2b.1 (NME/NM23 nucleoside diphosphate kinase 2b, tandem duplicate 1): (malformed) y1Tg + MO2-nme2b.1 ZDB-PUB-140826-13
- esama (endothelial cell adhesion molecule a): (blood vessel lumenization decreased process quality) esama<ubs19/ubs19>; ubs16Tg ZDB-PUB-181219-1
- pdgfrb (platelet-derived growth factor receptor, beta polypeptide): (lacks parts or has fewer parts of type pericyte) pdgfrb<um148/um148> ZDB-PUB-210728-39; (lacks parts or has fewer parts of type pericyte) pdgfrb<um148/um148>; ncv22Tg; s896Tg ZDB-PUB-210728-39

Further genes annotated to more specific terms (6):
- nup98 (nucleoporin 98 and 96 precursor)
- rspo1 (R-spondin 1)
- pld1a (phospholipase D1a)
- yap1 (Yes1 associated transcriptional regulator)
- rnf213a (ring finger protein 213a)
- si:ch211-185a18.2 (si:ch211-185a18.2)
